CAMTA2 (calmodulin binding transcription activator 2)
Homo sapiens, ChEA3, Enrichr query co-occurrence library

Content: the 300 genes that most often appear with the factor in gene lists submitted for enrichment analysis

Co-occurring genes (299):
PXDN, BHLHE40, NCOA3, MINK1, EGR1, ITM2C, MRTFA, TRAF3, CACNA1A, NCOR2, PKN1, PRNP, KDM6B, HHAT, VAMP2, PRKCSH, CTDSP2, PLEC, NFIC, NEURL1, PGAP3, CDKN1A, MEF2D, MYO18A, DGKZ,
DPYSL2, ABR, SERPINB8, MLF2, PDPK1, FANCA, ZMIZ2, PTK2B, CIC, GNPDA1, ADGRL1, PRRC2A, PIP5K1C, KMT2B, CHD3, HOOK1, HOOK2, LRIG1, CHD6, DLGAP4, JUNB, MAPK8IP3, ITPR1, ZBTB4, JUN,
BCL9L, SIRPA, C1D, MAST3, DDIT4, ATP2A2, TTYH3, FOS, ZMIZ1, VEGFA, GRINA, NPPC, NCDN, IQSEC1, SYNE1, FOSL2, SRCAP, MTCH1, SLC9A1, THRA, LGALS1, PPP1R9B, DUSP12, DDR2, SQSTM1,
NFIX, PLD3, CBX6, DNPEP, FLNB, ZBTB20, SMIM29, PLPPR3, RNF44, TNRC18, WBP2, SORT1, ENC1, IRS2, AURKB, CMIP, INF2, GAA, RHOB, GABARAPL1, MRPS12, SGK1, STXBP1, RERE, ACTB,
NOTCH1, PLXND1, APOE, HDAC5, KLF6, TSC2, ARHGEF2, PITPNM2, ZFP36, BCL6, COLEC11, ABCA2, NR4A1, TNS1, ATP6V0A1, DNM1, BAIAP2, MICAL2, NCOA1, ZFP36L1, DST, AHNAK, DLEC1, TXNIP, RUSC2,
MKNK2, DUSP6, PYGB, AHDC1, MGLL, MYH9, CLSTN1, ZYX, ZER1, NAPSA, ULK1, ANKRD11, CELSR1, MFGE8, METAP1, PTPRS, TRIM8, ATP1A1, CAMK2N1, BTG1, SRRM2, PIGQ, FURIN, ALDOA, DOT1L,
CKB, VIM, SORL1, NFE2L1, TNK2, FASN, APP, PPP3CA, LENG8, PTP4A3, PLXNB2, LMNA, AGRN, MAPRE3, NLGN2, PTPRF, PDE2A, POLR1G, ZFHX3, GIT1, BTG2, ZBTB7A, PRKCD, SREBF2, GDF15,
MAP7D1, CSRP1, NSMF, PLPP3, NFAT5, CAMKK2, FBRS, HIVEP2, FTH1, ANK1, NISCH, ADCY9, HERPUD1, SYVN1, KLF9, SLC43A2, RAPGEF1, LTBP4, CCND1, MYO9B, MEF2C, CTSB, WNK1, NAV2, ARRB1,
RAP1GAP2, ATXN1, LRP10, BRD2, KCNAB2, CITED2, GTPBP2, MYADM, ATXN2L, GAS7, HECA, CHEK2, MNT, PKD1, ATG2A, SBF1, KIF21B, SGSM2, PRKCE, PPP1R15A, CCND2, ACTN4, ACTN1, GNAI2, CEBPB,
ARID1A, ATN1, ATP2B1, TMEM184B, SH3PXD2A, LY6E, SLC2A1, FADS1, ATP1B1, KLF4, CRTC1, ID2, EPAS1, CIRBP, CAMK2A, CD81, FGFR1, NDRG2, GABBR1, PIGU, PKM, TNS3, LLGL1, GRK2, PITRM1,
CYFIP2, MRPS7, NAV1, KLF7, MARK2, KIF1B, AAK1, B3GNT2, LASP1, ETS2, GSN, RGS2, ETFA, ENO2, PRR12, KLF13, C2CD2L, MBD6, GRN, SIPA1L1, RNPEPL1, SMARCC2, SYNJ1, CADPS2, POLR2A,
PRKCB, ATP13A2, TSC22D3, PI4KA, TUBA4A, SPARC, JUND, PRRC2B, RHOC, LMO4, HSPG2, FOXP1, PLEKHM1, ARHGDIA, NDRG1, HIVEP3, YPEL3, ANK3, XBP1P1, RAPGEFL1, TIMP2, PALM, DDIT3, MYH10
